# PMC3145766-pone.0022856.s007.xlsx-Down-reg-overrep-bp-BINGO-Unnamed 148

Organism: Homo sapiens
Source: Enrichr library Rummagene signatures
Set type: gene sets mined from supplementary tables of open-access papers
Resource: https://rummagene.com/

Labelled down (10):
ERP27 MRPL42 NT5DC3 OLFML3 PMEL PPRC1 SEC14L5 SELENOP SNU13 TPM1

Study: PMC3145766
